# Pre B-cell acute lymphoblastic leukemia

Organism: Homo sapiens
Source: DisGeNET, all sources
Class: Neoplastic Process

Score 0.1 to 0.3 (4):
CD19, ERCC4, NF1, WT1

Score below 0.1, mostly text-mined (86):
ABL1, KMT2A, ETV6, MME, BCR, PBX1, RUNX1, CD22, CD34, MTOR, FUT4, NR3C1, ROR1, PAX5, PDGFRB, RAG1, TCF3, TRBV20OR9-2, IKZF1, CCND1, BCL2, CD6, CD28, CD80, CD86,
CDC34, CDK4, CDK6, CDKN2A, CEBPA, CES1, CSF2, CCN2, ATN1, EIF4G2, EPOR, EVPL, EWSR1, FCN2, FLT3, KAT2A, HMGB1, HOXA@, IGH, JCHAIN, IL2, IL2RA, IL3RA, ISG20, JAK2,
MBL2, MYC, NRAS, PIK3CA, PIK3CB, PIK3CD, PIK3CG, PSMD2, RAB5C, CXCL12, SET, SPIB, THY1, TP73, UBC, VCP, XBP1, ZAP70, TCL1A, CNTNAP1, TCL1B, CFDP1, IGF2BP1, IGF2BP3, MAPRE1,
BLNK, TFPT, GEMIN4, IL23A, IRX3, TCF7L1, ARHGAP24, TNFRSF13C, CASC15, CD24, CDK6-AS1

UMLS: C0349636
